fezf2
Danio rerio, FishEnrichr library GO Biological Process 2018

Set type: genes annotated to a Gene Ontology biological process

Genes (53):
- alx1 (ALX homeobox 1)
- apbb2b (amyloid beta precursor protein binding family B member 2b)
- atp1b4 (ATPase Na+/K+ transporting family member beta 4)
- cbfa2t2 (CBFA2/RUNX1 partner transcriptional co-repressor 2)
- cbfa2t3 (CBFA2/RUNX1 partner transcriptional co-repressor 3)
- ctcf (CCCTC-binding factor (zinc finger protein))
- daxx (death domain associated protein)
- epc1b (enhancer of polycomb 1b)
- foxe3 (forkhead box E3)
- gli1 (GLI family zinc finger 1)
- gli3 (GLI family zinc finger 3)
- hey2 (hes related family bHLH transcription factor with YRPW motif 2)
- hmgb1a (high mobility group box 1a)
- hmgb2a (high mobility group box 2a)
- hmgb2b (high mobility group box 2b)
- kdm8 (lysine demethylase 8)
- LOC100535969 (transcriptional-regulating factor 1)
- LOC101885606 (uncharacterized LOC101885606)
- LOC103910042 (transcription factor Sox-14)
- mtf2 (metal response element binding transcription factor 2)
- myb (MYB proto-oncogene, transcription factor)
- nfe2 (nuclear factor, erythroid 2)
- nfil3-2 (nuclear factor, interleukin 3 regulated, member 2)
- nfil3-4 (nuclear factor, interleukin 3 regulated, member 4)
- nfil3-5 (nuclear factor, interleukin 3 regulated, member 5)
- nfil3-6 (nuclear factor, interleukin 3 regulated, member 6)
- nhlh2 (nescient helix loop helix 2)
- nr5a2 (nuclear receptor subfamily 5, group A, member 2)
- nupr1b (nuclear protein 1b)
- pbx4 (pre-B-cell leukemia transcription factor 4)
- phf1 (PHD finger protein 1)
- phf8 (PHD finger protein 8)
- rcor1 (REST corepressor 1)
- rcor2 (REST corepressor 2)
- rcor3 (REST corepressor 3)
- sbno1 (strawberry notch homolog 1 (Drosophila))
- si:ch211-260e23
- si:ch211-266o15
- si:ch73-221f6
- si:dkey-172o19
- six1a (SIX homeobox 1a)
- six1b (SIX homeobox 1b)
- six2a (SIX homeobox 2a)
- six2b (SIX homeobox 2b)
- spic (Spi-C transcription factor (Spi-1/PU.1 related))
- ss18 (SS18 subunit of BAF chromatin remodeling complex)
- tada3l (transcriptional adaptor 3 (NGG1 homolog, yeast)-like)
- tal2 (T-cell acute lymphocytic leukemia 2)
- tbl1x (transducin beta like 1 X-linked)
- thoc1 (THO complex 1)
- zfhx3b (zinc finger homeobox 3b)
- zfhx4 (zinc finger homeobox 4)
- zgpat (zinc finger, CCCH-type with G patch domain)
